Organism: Homo sapiens
Source: Enrichr library Rummagene kinases
Set type: gene sets mined from supplementary tables of open-access papers
Resource: https://rummagene.com/

Genes (170):
ABCF2, ABCF2-H2BK1, ACSS2, ACTG2, ADA, AGPAT2, AGTRAP, AKR1B10, AKR1B15, ALDOC, ANAPC1, ANKFY1, ANTXR1, APOE, ARHGEF19, ASS1, BCL11B, BCL2, BGN, BHLHE40, BRWD1, CA12, CARD10, CAV1, CCDC6,
CCDC92, CCN5, CD36, CDV3, CHD5, CHN1, CLDN1, CNN2, COL5A1, CRABP1, CRISPLD2, CTSH, CYP4F22, DCUN1D3, DLX1, DUSP5, EFCAB14, EFHD2, EFNB3, EGR1, ENTREP3, EPHB6, ETV5, EXOG, FAM171A1,
FBLN1, FCMR, FHL2, FILIP1L, FSCN1, G6PD, GAMT, GJA1, GNS, GSTM1, GSTM5, HSPB8, IER3, IFI27, IFI27L1, IFI27L2, IGFBP5, IL27RA, INKA1, IRF9, IRX3, ITM2C, KCNG1, KIF5C, KLK5,
KPNA6, KRT1, KRT17, KRT5, KRT86, KRTDAP, LGALS7, LGALS7B, LIPA, LITAF, LUZP1, MACROH2A2, MAD2L2, MAP3K20, MCM7, MED24, MGP, MICOS10-NBL1, MRPL10, MT1X, MT2A, MYADM, MYB, NAV2, NBL1,
NCS1, NDEL1, NFIA, NPM3, NRAS, NSMF, NUPR1, NXN, ODC1, PADI3, PANX2, PARP8, PDE9A, PDLIM7, PFKFB3, PHGDH, PHLDB1, PIK3R2, PLEKHA4, PLEKHO1, PLSCR3, PMEPA1, POGLUT1, PTMS, PYGL,
RAB7B, RAI14, RBBP8, RBPMS2, RIMS4, RTKN, S100A8, S100A9, SALL2, SBK1, SCARB1, SEPTIN3, SH3KBP1, SHB, SLC30A3, SLC31A2, SLC66A2, SLC71A2, SLC7A5, SLC7A8, SMARCD3, SNX3, SOX9, SPG21, STOM,
STX16, STX6, SUN2, SYT17, TAGLN, TBC1D14, TM4SF1, TOMM34, TP63, TSPAN5, TSPO, TUBA4A, TUBB6, UBE2Q2, UBL3, UGT1A6, VANGL2, YIF1B, ZBTB46, ZFP36L1

Gene set: PMC3728357-pone.0070096.s003.xlsx-Sheet1-Table S2 Downregulated Differentially Expressed Genes Induced By SRC-2 shRNA FC 1 5 Q-Value 0 SRC
Study: PMC3728357
